microRNA set: PRMT7
Species: Homo sapiens
Database: miEAA, NPInter precursor

microRNAs (1):
- hsa-mir-24-1
